Set: MM.1S
Species: Homo sapiens
Database: Harmonizome dataset Klijn et al., Nat. Biotechnol., 2015 Cell Line Gene Expression Profiles
Description: Human B lymphoblast multiple myeloma cell line. (BRENDA Tissue and Enzyme Source Ontology, BTO_0003933)
Set type: cell line
Association: gene-cell line associations by differential expression of gene across cell lines
Measurement: gene expression by RNA-seq

High expression (1635):
CHMP4B, LOC339666, PBXIP1, FOXO3, ARID5A, ANKRD12, SYCP3, SNORD2, SEMA4A, STARD5, TEX9, SCARNA16, TENT5C, EXOC8, SNORA61, ANKRD23, SVIP, ASB16, SON, FEM1B, RASSF5, LINC01000, ITGB7, RRM2, SMC4,
CCNL1, RAB24, SNORA63, SNORA4, LOC100506458, FAM86FP, GAS6, PLA2G15, ANKRD36B, TXNDC11, RASSF4, ASB16-AS1, RSPH4A, SNORD19B, IZUMO4, TPST2, NDUFV2, LOC389765, MAGI2, DCLRE1C, LOC100288123, POLN, POLQ, PRKD3, MAN2A1,
MIR1248, TOR3A, PRDM1, CTC1, SNORA16A, ASPM, SNORA81, TEC, ADAM8, SPCS1, PTK2B, GMEB1, ARHGAP45, SNORA55, BMS1P4, SLC25A53, SELPLG, SLC30A1, SUB1, HCLS1, BACC1, INPP4A, CLPTM1L, FAM111B, PHC3,
ANKRD39, LOC100505870, FBXW4P1, TXK, ITM2C, MIR497HG, SNORA44, LOC730101, BUB1, CASP10, SPCS2, HSH2D, SNORD10, NXPE3, KLF13, GEN1, TMEM109, SNHG12, MKI67, ZNF189, PARP1, RAB36, ANKRD36, CLN6, ADCY3,
CDV3, SNHG20, IFNAR1, YPEL3, MNS1, ST6GAL1, ATXN1L, DDX12P, MIR3934, ZNF33A, TMT1A, ATOSA, ARL6IP5, DENND1B, SNORD25, GPATCH11, CASP3, LOC150776, TMEM259, HAUS3, HEATR5B, SELENOT, POLE3, TSSK3, MCF2L2,
CUL1, TPP2, TRAF3IP3, SNORD26, LOC728743, APOBEC3D, SEC14L1, CCDC86, IL16, ANKAR, SNORD62B, LDLRAP1, ZNF709, LOC642846, MIR548D1, MIR548AA1, IL6R, MIR186, TCIRG1, RASA3, CYLD, LRRC37A4P, LOC653712, PLXNC1, EEF2KMT,
NEIL1, TMEM63A, SNORD69, LPIN1, TIMM23B, PM20D2, IRF5, SNORA48, MIR3176, RRP1, LOC646214, LRTM3, LRWD1, NFIL3, PI4K2B, RUBCN, SNORA6, ISCU, CTSO, SLC19A1, CASP8, CBX7, INTS7, ZDBF2, SNORD99,
LIME1, CARMIL2, RCOR3, SNORD28, SFXN2, APOBEC3F, SCPEP1, FCMR, MTX3, ZBTB38, NMRK1, CYTH1, TCF19, LAPTM5, MOB3A, BARD1, LOC100506124, SNORD30, BTG2, SNORD57, PRKD2, AGAP6, SLC25A45, SNORA3B, PABPC4,
PTGDR2, FAM174C, MYO7A, SESN1, CBLN3, LOC654841, EBLN2, GLT8D1, BTN2A2, DEPTOR, NME9, MIR4517, SNORA3A, SNORD19, DERL3, SNORD27, EDEM1, CHST15, SNORD79, SLC1A4, GNPTAB, MTMR10, MIR3653, BMP8A, MIR922,
HIVEP1, CPEB4, UNC93B1, STARD9, DOT1L, PDK1, MIR4691, FAAH, LDHAL6A, UPF3A, FGD4, SNORD45A, SNORD29, LOC100505620, SNHG9, STK38L, LOC100288637, MAP2K7, SNORD125, SPPL2B, H3-3A, DGKE, C3orf49, ERVK13-1, UBE2J1,
SNORA41, HNRNPU, SRSF2, IFNAR2, DOCK4, CCDC39, ZZEF1, TMOD4, TRAM2, TRAPPC10, CIRSR, PIM2, RASGRP3, CATSPERD, MED23, XRCC2, LOC644961, TNK2-AS1, ARHGAP30, LRRC70, CEP350, CDK14, CCDC88B, SLC4A9, NOP58,
SH3GLB2, SNX29, NOM1, S100PBP, GRHL3, BCL2L11, CROCCP2, MALINC1, NSUN5P1, MIR1254-1, COX20, LOC220729, TP53INP1, RPL23AP64, TMC8, CHCHD4, ORAI2, SLC25A42, SNORD78, OGA, CCDC162P, HEXD, CASP2, SLC25A20, DDX59,
NFX1, DONSON, RBM45, HYCC2, CHIC1, LOC400927, E2F2, APOL3, CD160, AFF1, E2F8, SWT1, SNORD45B, NFATC2IP, CYBC1, SCYL3, HERPUD1, PCNT, PCBP2, MIR3916, RGL1, POC5, ARID3B, SNHG33, RASA2,
MEI1, OCLM, MYLK2, TUBGCP6, LOC202181, PCYOX1L, FAM229A, ABCA7, TTC13, CCM2, LUC7L2, WDR11, SNORD83B, ADA, ZNF142, UBA3, ARPC5, MIR570, DDX46, ATP11B, ERN1, P2RX5, ZNF432, CHST12, PET100,
BMF, RBM33, TTC7A, LOC100129148, STAT2, AMY2B, SEMA4D, IKBKE-AS1, NKTR, SNORD44, AKNA, ANKRD36C, B4GALT3, ZNF398, EDEM3, LOC90834, WIPF1, ARHGEF2, TRNAU1AP, LOC100653061, AMPD1, CCR10, DUSP5, ELL, SLC7A6,
SEPTIN1, SMG7-AS1, GARIN1A, SLC25A28, EOLA1-DT, ATAD3C, LEAP2, VWA7, ARID2, UFSP2, LINC00342, TOR2A, NLRP9, ATP8B2, FBH1, ZNF800, FAABTP, VMAC, ZAN, ZNF791, PALD1, DDX11, FAM86EP, ANGEL2, PRDM15,
TPR, C1orf54, SMG7, BMP6, NPRL2, GNL3, LOC440434, SLC12A6, NPIPB4, SNORD18A, JADE1, LINC01347, SF3B2, ATP8B5P, LINC00539, SEL1L, GMPPB, REEP1, SNORD14C, TTC41P, USP30-AS1, DNAJB9, AGAP5, ATAD5, CARINH,
SPCS2P4, LPXN, NOL8, TTC21A, ING3, DNAH1, LOC645513, IKBKE, POGLUT2, ARHGAP11B, PARGP1, SNORD58C, ELK4, LRP2BP, ANKRD44, ANP32A-IT1, SNORA21, ANKRD36BP1, POMT1, IRF2, H1-10-AS1, SNORD59A, NGLY1, FNBP4, ADM,
SLC35D1, CDKN1B, MBOAT1, ANKRD10, DDX6, CACTIN, MDFIC, EDRF1, EIF4E3, CNOT9, SNORD43, N4BP2, RNF122, LOC100291105, STK17B, SEPTIN6, SNORD56, CNNM3, ZMYM6, SYNGR2, MCEE, MIR1227, MANEA, SNORD59B, PRO0611,
RAC2, TCN2, SAMD9L, FANCI, SNORD51, SNORD14D, TMEM198B, CLEC4A, RNF4, SNORA1, TMEM86B, SNORA25, TNFAIP3, GUSB, RBM15, SKA1, ERICH1, NCAPG2, NOTCH2NLA, OAZ1, GPHRA, DCAF1, SHLD2, SMG1P3, PTPN18,
SLC25A51, RNASEK-C17orf49, VPS39, TMEM168, FBXO48, PSD4, ZNF557, ANKRD37, PAXBP1-AS1, IL23A, CD320, SLC4A1, SMA4, VASH2, RALGPS1, DCAF8, LOC100288778, HYKK, CADPS2, FH, CACTIN-AS1, INAFM2, LOC344967, COLQ, SLC9B2,
MIR4712, CACNB1, SNORD22, WHRN, MYSM1, SYVN1, ASB14, BTN3A1, MYCBP2, NLRP1, KBTBD8, SOS1-IT1, C2orf92, NUDT8, CNTF, CYB561D2, SNAI3, TXNDC5, ZNF296, MIR3620, MIR4722, MSS51, RASA4, SNORD139, INE1,
ZNF767P, SNORA32, LOC100506562, SMC3, GAB1, MIR1909, ANKRD10-IT1, INO80D, SHCBP1, GADD45B, REXO1, LEMD3, AOC3, PALM2AKAP2, BLOC1S5-TXNDC5, SNX25, RAD51D, TTC14, EME2, BUB1B, LIMD1, HELB, ANKRD13C, ABHD18, PUS7L,
SNORD73A, PREB, WDR53, YTHDC1, RASA4B, LYSMD3, ODC1, SNORA24, SNORD58A, SNORD87, ANKDD1A, FERRY3, SNORD110, CSAD, TLE3, USP16, IGFLR1, NSMCE4A, NPIPB3, FIRRM, LOC100130705, KCNN3, NRIP2, RDH13, SNORD83A,
SNORD31, GOLGA8A, TRIM25, KNL1, KMT2C, SREK1, CFAP298, ATF6, CNOT6L, LOC645405, CEMP1, RRP1B, ARMC2, NHLRC4, FICD, SUN2, CCDC32, DNAJC27, SNORA17A, XRN1, SNORD47, POLG, STBD1, CCDC69, LIMD1-AS1,
EZH1, DRC2, BRD8, ARHGDIB, TMPRSS9, CHAF1B, ACACB, VOPP1, ATP2A3, LY75-CD302, LPCAT4, ADCY7, VPS13C, CSNK1E, HMGB2, ZNRF2P2, RBM38, ACSS1, TCAF2, LOC100507460, SLC7A6OS, LOC100506114, BTBD18, SEC11C, SNORD35A,
KIAA0040, PROB1, IQSEC1, CORO7, GPR108, COMTD1, CENPP, RANBP3, SEC62, HIRA, LOC100505716, RAB8A, FAM47E-STBD1, HLA-DOB, PAXBP1, GLIPR1L1, GOLGA8B, MIR4685, ZBTB37, PPCDC, UBE2Q2P1, BDH1, ZNF830, MED16, USP49,
ICOSLG, TTC16, PATL2, LOC730183, EIF2AK3, FMNL1, LCORL, SNHG21, NBEAL2, YOD1, SFT2D2, STK4, SNORD50B, COL4A3, GFM1, SRSF11, MGAT3, ANKRD16, NPIPA2, RALY, TRADD, CCDC150, ARID1A, RNPC3, REPIN1,
SCARNA15, SLC7A5P2, RAD51-AS1, SNORD76, TUT7, SNORD84, MIR647, SLC38A5, ALDH8A1, FCHSD2, UHMK1, ANKRD49, CHAF1A, DENND1C, AGBL3, SNORA26, RAB28, SNORD5, DENND2C, ZNF35, UBE2D2, ZNF37BP, HMGN3, SYNE3, RPL32P3,
TAF6L, PVRIG, RBL2, SNORD45C, TBL1XR1, FAM133B, PWP2, LOC100128164, TATDN3, C2CD2L, NLGN3, LOC100506606, TRIM52, RYR3, LOC100335030, LINC01431, PRMT2IP, ABCB10, ULK3, SNORA51, PPARGC1B, H1-10, TAPBPL, CDIP1, AKAP17A,
CLASRP, N4BP2L1, ADORA2A, MIAT, ADPGK-AS1, AMIGO3, LOC100506276, PYCR2, VCP, SUZ12, GALM, CFAP410, RAB30, RGS14, SYNRG, BTN3A2, LBR, FAM117A, PTPN7, DUSP22, PRRC2C, ESPL1, SDHAP2, TRMU, LOC646762,
CHRNA10, TMC3, SEC31B, KIF21B, CYP2D7, LOC441124, RAF1, CORO7-PAM16, CNDP2, ZNF267, NUP210, MCM3AP, EXOG, ZFP36, ZRSR2, BCKDHB, MTRR, LINC03124, SCAI, AMDHD2, CCDC66, MIR1914, POT1, NEMP1, ANXA6,
SNORD50A, UBE2G2, KCP, HECA, MIS12, SPCS3, NSUN5P2, BTN2A3P, APPL1, CEP97, PPP1R12B, KIF18B, SLC2A11, SPSB3, LOC100506596, NBPF8, SLFNL1, SH2B2, ACVR1C, HMGN3-AS1, LHX4-AS1, LOC100288069, MRPL54, MAN1C1, RC3H1,
TMEM209, EIF2B5, REEP4, GGT1, MRPS14, STAT4, SLC26A5, FANCG, SNORD14B, SNORD14A, GCNT7, ALG1, GPR75, POPDC2, TMEM140, PLAG1, UBXN4, MDM2, ADORA2A-AS1, SNORD35B, APOBEC3C, LOC100653247, SNORA67, PPIG, NHLH1,
NPIPA1, CASP8AP2, HPS1, ADPGK, ZC3H11A, CLK2, DPY19L2P3, SNORD36C, CTRL, SH3BP5L, HMGN5, PAN2, EZH2, MAP4K1, SCARNA27, ICAM3, ZBTB21, SPATA24, SLC35E2B, APOL2, SNORD36A, NFKB2, MYNN, LARP7, SNORA62,
DDX17, METTL2B, MIR4258, CEP295, PLEKHJ1, ZC3H12B, GLDC, NEAT1, SNORA40, TMEM107, HSPA14, SMCR8, LOC100507564, SOAT2, LOC284009, MAN1A1, COL4A4, RPRD2, RAPGEF1, CLK1, RNU7-1, TMC2, WDR33, IQGAP2, ABCB8,
SLC23A3, PLCL2, SMAP2, AVIL, SRRM2, MYO5A, SLC25A4, UBA5, RNF167, PPIEL, TSSK4, SSR3, CPEB3, API5, ZBTB49, MIR25, CALML4, XPA, ZNF554, BCR, C11orf65, CSNK1G2, PSMB10, CYB5R4, GRIN3B,
MASP2, ITGAL, PHKG1, NR1I3, CNST, NKD2, ATG16L2, AQP3, MIR4292, LYG1, DOP1A, FAN1, RUNX2, CPNE5, ALG3, VAMP1, NDUFA7, GRK6, DEF6, EPC1, DNAJC1, TMPO, RNF126, ZBTB3, MBD2,
TBC1D25, BFSP2, PPP1R15B, MFNG, HNRNPF, ABHD17A, FMN1, SAMHD1, ZNF33B, MBD1, LOC100287497, RETREG3, TLR1, LIPE, NPIPA3, ADAR, OGT, EMID1, SNRPA1, TFIP11, LRRK1, SMAD7, PBRM1, FAM111A, NUAK1,
RPS28, MDM4, SDE2, BICD2, BTAF1, LINC00324, BOD1L1, ABHD1, AUH, LARP1B, FNDC8, NUFIP2, SNORD81, SPATS2, PSPN, ARHGAP27, MRPL42P5, PSMD6-AS2, SNORD37, UFC1, MSTO2P, MIR1304, PTPN6, LOC100287049, TMEM161B,
NARF-IT1, ITIH4, PEX11B, IRF1, RNF168, RBM26, CTAGE7P, PGBD4, MIR570HG, TOMM40L, THUMPD3-AS1, RFX5, UQCC6, GUCD1, GMFG, TMEM268, WDR37, CSK, TRIM69, CSTB, CRYGS, RESF1, ACYP2, CLK4, SNORD75,
MIR671, GCSAM, SNORA71B, CDC16, LENG8, SNORD36B, CLIC2, FKBP11, ZNF275, MIR3614, SSR2, APOBEC3A, DELE1, TNK2, FAM193B, HMBOX1, MSL3, CDCA5, SPDYE1, ZDHHC14, KIF14, CKLF-CMTM1, LOC728323, ZRANB2, SEC61A1,
ZBTB24, TOP1P1, NCF2, TLR6, MARCHF8, MALT1, UBXN11, UCP3, MGAT1, ARHGAP4, KCNAB1, CHSY1, PUM2, SNORD34, TSPAN7, NAIP, KIF11, SLC25A46, SECISBP2L, SNORA52, KHDC4, DTL, PNISR, GPAT2, MGARP,
FBXO16, LOC100506544, EWSR1, PPM1K, GNPDA1, GPATCH4, GTPBP1, TADA1, SNORD60, HCFC2, SNORD6, SMARCA2, AANAT, LOC100507346, LOC100132731, FEM1A, GABPB1-AS1, WNT5B, LOC100131373, LOC100507131, TMX3, KCNQ1, MIR4453HG, TCF3, CENPE,
HSP90B1, MT-ND6, GUSBP11, BAP1, SP140, ANKHD1, MRE11, SDAD1, DPY19L1, MT-TM, LOC100129104, DUS1L, ETFBKMT, SLC44A1, LOC729603, GLCCI1, SNORD94, CKLF, HERC5, THAP5, DLEU2L, XBP1, ALOX12, PIP5KL1, TAPBP,
PMF1, NHERF1, ETV2, ANKRD19P, TFB2M, R3HDM1, TMEM41A, ZDHHC23, LMO4, RGL4, EYS, MEF2D, SEC14L1P1, ZNF266, REX1BD, CEP135, ABCA5, INSIG1, TRABD, ZNF575, COMMD3, ISG20, BRD2, MIR4746, FAHD2CP,
FLT3LG, ST3GAL1, SMG1P5, MYO6, TRIP13, ST6GALNAC4, LCP1, PAXIP1, MST1P2, ATF6B, PRP4K, CENPC, SULF2, ALDH5A1, TAB1, CCDC93, CD58, EIF3CL, PWWP2A, LOC100132352, ERGIC1, MED26, SERP1, SEC61B, GNRH1,
PIN4P1, ABHD3, TMC6, C2orf76, KAT2B, ECPAS, UFL1, NDUFAF1, ELMOD2, CYRIB, AGK, RTTN, RAD51AP1, TEPSIN, SSBP2, CEND1, C21orf91-OT1, MFSD1, NCAPG, MGAT5, SLFNL1-AS1, CDH26, LOC283693, COG2, MLLT6,
DNAJC3, NAP1L4, PI4KA, SELENOS, ORMDL3, ZNF652, TAF4B, VARS1, MIR4435-2HG, HDAC7, SLC37A4, DEPP1, ZFC3H1, LOC100129033, MBNL1, L3MBTL2, SS18L2, SETD6, C19orf25, PCDH12, USP28, CSGALNACT2, MICAL1, DENND6B, ATP8A1,
TLDC2, ZBTB43, NIPA2, MIR641, DCAF16, MIR4690, WASHC1, C21orf91, STT3A, FAM86B3P, GPCPD1, LOC100506472, USP7, NICN1, SNORA75, CLPP, SNORA5C, NBPF15, WDR76, LIN9, IL10RB, ZMYND15, LSM8, SLC10A7, ZBTB44,
PKP2, LOC286437, ANKHD1-EIF4EBP3, MAP3K2, ZNF212, MIR3153, KLF12, FBRS, MT-ND4L, ZNF862, DNLZ, STAG1, RDH12, ABHD12, SAP30L-AS1, MIR573, USP36, PLK4, SNORA60, PPP1R12A, IGFALS, USF1, VPS26C, SNHG1, TMEM208,
TRMO, SNORA73B, ARMC5, SNORA71C, PMVK, RSRP1, WDR4, CCDC88C, EFCAB7, BTG1, NHEJ1, PTCH1, BAK1, INTS10, LINC01126, TTC28-AS1, PIK3IP1, ANKZF1, TRIM47, SCAMP5, SF3A2, OTUD5, PPP3CC, LINC00997, MSTO1,
PTCD3, CNTRL, SLC33A1, UTP20, APRG1, SNORA8, YY1AP1, SNORD4B, VPS13A, EIF3A, LOC100506473, ARPC2, ETAA1, GFI1, NOMO2, FASTKD1, WAS, SETD4, ACAD9, LASP1NB, MIR590, CORO1A, ZNF292, SCAMP3, DEPDC5,
AKAP19, RNF103, MAP3K13, LINC-PINT, LOC100288162, MIR106B, BMS1P20, PPP6R1, TET1, BAG1, AURKAP1, COQ8A, TUBB1, ZKSCAN8P1, CDNF, CUTALP, LOC401320, MCM3AP-AS1, GRK2, ATP7A, L3MBTL1, PRPF38A, CFAP44, C1D, MIR635,
SKP1P2, POMK, EAF2, ZNF780B, TRIM35, SREK1IP1, ZSCAN12, LOC653739, LOC100147773, ECT2L, MTND2P28, RBM41, RPUSD4, ARHGAP10, PHAX, R3HCC1L, FHIP2A, BCOR, GCNA, VDR, SDHA, HMGN1, MT-TS2, NPIPB5, LOC100507071,
TAS2R14, FAM186B, KDM2A, MEIS1, CREBZF, FEN1, PHIP, SPTY2D1, ENO2, PRG4, MT-TL1, LOC100506713, FXN, POLH, IL10RB-DT, KCNIP4, GPSM3, SRCAP, E2F7, MT-TL2, TNFAIP8, PINX1, CCDC15, CD74, CHAC2,
TRMT10B, GOLGB1, GPS2, PLCD4, ZBED5, SNORD52, WASH2P, CARF, SNORD77, PIAS4, SRPK2, UIMC1, HESX1, AGER, RIC1, KCNH4, BNIP2, MXD3, HMGA1P4, SUGP2, LRP8, GARNL3, RAD17, TREX1, IDH2,
PAXIP1-AS2, CYFIP2, MARCHF1, CYB5R5, NLRC4, ACAP1, MIR7-1, ALG2, SSR1, ABTB1, DOCK10, RAB3GAP2, SNORD104, MSL2, HASPIN, SAPCD1, TACC1, FASTK, PFKL, SRSF4, PPWD1, MIGA2, SFI1, JAK3, UBE2E1,
GPLD1, ACTMAP, TTN, RABIF, USP48, TCERG1, SEMA3F-AS1, SLC23A1, PLA2G6, CCDC61, PARD6A, CALCOCO1, ZNF700, TEX14, ZBTB40, SS18, CHCHD7, GALT, GPT, BCS1L, NDST2, MICB, N4BP2L2-IT2, TIMM13, NR2C2,
PEX16, ERCC6L2-AS1, FZD3, ZNF441, RAD54L2, MIR1306, CCDC134, CHADL, SNORD101, SNORD4A, RPL36A, GON4L, LOC100506302, TOP6BL, KRABD4, ICE2, CFAP96, CTCF, SRPRA, UTP25, CDKN2AIP, AGPAT3, FAM78A, TMEM62, DPH7,
TCEANC, C19orf38, CATSPER2, LOC644794, SZT2, RAB27A, MIRLET7D, CEP152, AHSA2P, RRBP1, SND1, REEP5, BRWD1, CSPP1, HELQ, MCOLN1, RNF32, TRAF5, RAB43, LOC100130093, PMF1-BGLAP, TSPAN33, TAS2R68P, CABLES1, ZNF182,
PRMT7, SNORD42B, TIRAP, ANP32E, SNORA73A, NABP1, OXNAD1, GYG1, ABI1, SAP25, BICRAL, LOC100505951, ZNF117, STAU2, CERK, RUFY3, KMT2E-AS1, SP3, TOPBP1, GK, RNF123, BMP8B, RHBDD1, CCT6A3P, NDUFAF4,
MFSD8, CCDC186, TEDC1, CRNDE, LOC100129550, USP53, MIR3615, DERL2, PRR34, LMBRD1, PRDM2, IFT80, FCER1G, ZNF37A, RFC4, WASHC2C, FLACC1, LIG1, SEC61G, PGBD2, DIP2A, UTP3, MT-TH, SNORA5B, INTS6L,
IQCB1, PABIR1, TNKS2, ARHGEF3, CENPF, CCNF, DIPK1A, NUSAP1, UPK3BL1, APOBEC3B, EMILIN1, CYP2U1, CCNC, WAPL, RBM5-AS1, SMPD3, LZTFL1, RWDD4, WASHC4, LOC100652897, CHKB, MT-ATP6, SYNJ1, SNORD24, ZNF276,
THUMPD3, MARCHF6, TBR1, SNORD18C, SLTM, HERC2P10, OSBPL9, STIM1, EIF4A2, PIM1, MGA, SLC25A16, WBP1L, SLBP, CBLL1, ARHGAP33, CCDC57, AVEN, TXNDC16, BCAN, GRIN3A, NCKAP1L, SDC1, C1QTNF3, ZFAND2B,
RBP5, ZFP36L2, TSLIG1, GCDH, BDP1, ESAM, MISFA, ZDHHC17, MROH1, MRPS25
